Ganglioside GM1 (d18:1/14:0)
Homo sapiens, Harmonizome dataset HMDB Metabolites of Enzymes

Link: http://www.hmdb.ca/metabolites/HMDB11890
Set type: metabolite
Association: protein-metabolite associations by manual literature curation
Measurement: association by literature curation

Genes (43):
- GBA2 (glucosylceramidase beta 2)
- ST3GAL5 (ST3 beta-galactoside alpha-2,3-sialyltransferase 5)
- B3GALT4 (beta-1,3-galactosyltransferase 4)
- PIGP (phosphatidylinositol glycan anchor biosynthesis class P)
- PIGN (phosphatidylinositol glycan anchor biosynthesis class N)
- PIGK (phosphatidylinositol glycan anchor biosynthesis class K)
- PIGF (phosphatidylinositol glycan anchor biosynthesis class F)
- PIGB (phosphatidylinositol glycan anchor biosynthesis class B)
- GM2A (ganglioside GM2 activator)
- PLEKHA8P1 (pleckstrin homology domain containing A8 pseudogene 1)
- GPAA1 (glycosylphosphatidylinositol anchor attachment 1)
- NPC2 (NPC intracellular cholesterol transporter 2)
- PIGL (phosphatidylinositol glycan anchor biosynthesis class L)
- PIGZ (phosphatidylinositol glycan anchor biosynthesis class Z (Gwada blood group))
- NEU3 (neuraminidase 3)
- CPTP (ceramide-1-phosphate transfer protein)
- GLTPD2 (glycolipid transfer protein domain containing 2)
- PIGX (phosphatidylinositol glycan anchor biosynthesis class X)
- CD1C (CD1c molecule)
- GBGT1 (globoside alpha-1,3-N-acetylgalactosaminyltransferase 1 (FORS blood group))
- PIGU (phosphatidylinositol glycan anchor biosynthesis class U)
- PLEKHA8 (pleckstrin homology domain containing A8)
- CD1D (CD1d molecule)
- B3GALT5 (beta-1,3-galactosyltransferase 5)
- PIGW (phosphatidylinositol glycan anchor biosynthesis class W)
- GLTP (glycolipid transfer protein)
- PIGA (phosphatidylinositol glycan anchor biosynthesis class A)
- LBP (lipopolysaccharide binding protein)
- ST8SIA1 (ST8 alpha-N-acetyl-neuraminide alpha-2,8-sialyltransferase 1)
- PIGO (phosphatidylinositol glycan anchor biosynthesis class O)
- CD1B (CD1b molecule)
- PIGV (phosphatidylinositol glycan anchor biosynthesis class V)
- PIGG (phosphatidylinositol glycan anchor biosynthesis class G (EMM blood group))
- PIGS (phosphatidylinositol glycan anchor biosynthesis class S)
- PIGQ (phosphatidylinositol glycan anchor biosynthesis class Q)
- CD1A (CD1a molecule)
- B3GNT5 (UDP-GlcNAc:betaGal beta-1,3-N-acetylglucosaminyltransferase 5)
- PIGY (phosphatidylinositol glycan anchor biosynthesis class Y)
- PIGM (phosphatidylinositol glycan anchor biosynthesis class M)
- CD1E (CD1e molecule)
- PIGH (phosphatidylinositol glycan anchor biosynthesis class H)
- PIGC (phosphatidylinositol glycan anchor biosynthesis class C)
- PIGT (phosphatidylinositol glycan anchor biosynthesis class T)
